# ZNF713 (zinc finger protein 713)

Organism: Homo sapiens
Source: ChEA3 tissue library, hematopoietic
Content: genes co-expressed with the factor in samples of this tissue

Co-expressed genes (300):
CA5A, GGT6, PDE4C, ZNF793, PLA2G4C, TSPAN10, SSTR2, TSLIG3C, PTPN3, MOGAT3, MOBP, OPRD1, TACC2, ZNF382, MYO15A, HAMP, RBM22P2, RIMS2, NPFFR1, DACT3, FITM2, TLCD2, PLPP2, CHST6, CPT1C,
CATSPERG, ANKS1B, CAMK2B, ZNF774, TCF23, DENND2A, CDKL5, ZNF843, SPIRE2, ETFBKMT, AC073065.3, ATP6V0D2, CFAP221, HMGB1P39, PCDHB1, DRAXIN, ZNF483, CFAP251, ZBTB8A, SLC29A4, FBLIM1, HCAR1, RP11-286N22.8, P2RX5-TAX1BP3, ST8SIA1,
SYNPO2L, ZNF554, DNAL1, GLB1L3, USHBP1, SLITRK2, SCRG1, PRKN, ZNF969P, CHST5, HES2, MDS2, SAMD5, GREB1, BCAS4, ARPIN, DOCK8-AS1, MYH7B, SCN3B, FBXO48, CYP4F8, ADAM29, ZBTB8B, SLC1A6, MGAT4C,
BMPR1A, C2orf92, TFAP4, OPA3, RNF207, CFAP74, ADAMTS4, ZNF568, SOX13, CHST9, GHR, HAP1, ITIH5, SCIN, STRA6, FBXO27, MARVELD3, WTIP, CTRC, LRRC36, AGMAT, TMPRSS4, ZNF556, PRSS27, GJC1,
SULT2A1, SLC28A2, HELB, PKD1L2, RERG, KCTD19, MRLN, SH2D3A, TIPE3, C3orf70, SLC4A8, CACNA1A, VSTM4, DMWD, LGI1, SLC24A2, KCNH6, TYRO3, CYP2B7P, AC016712.1, WNT9B, RPP14, PRR27, UQCRHL, SYT5,
FABP2, CCDC198, TTYH1, TRIM73, CNKSR3, ADGRF1, OAZ3, KIR3DX1, CA6, DNAH3, RFTN2, CLCN2, KSR2, SLC47A1, GTF2IRD1, COLEC12, RP11-111M22.2, RPLP0P2, ERBB2, PCDHA9, ZNF716, CYP3A43, C5AR2, SLC7A14, BICRA,
KB-1980E6.2, ZNF385C, STMND1, TRPV3, POPDC1, KCNJ6, RP11-58E21.1, SVOP, SHISA9, PRR19, SPATA17, ZNF829, SLC1A2, DSG3, ARHGEF4, LINC03042, RP11-617J18.1, IYD, MRPS17P1, MPLKIP, TMEM130, SLC52A1, RP11-347C12.3, LRTM1, AC156455.2,
KCNG4, SLFN12L, EML1, BDH1, GALR1, RP1-296G17.3, EXD1, CH17-60O17.11, IGHVII-44-2D, GRAMD4P3, RBFOX3, RP11-15G8.1, DLEC1, SRGAP3, PROM2, PTGR2, SLC30A4, KCNK3, NR1I3, SLC60A2, DMC1, LRRC74B, HERC2P8, SHH, SHISA2,
TNNT2, IFT22, GPR83, GTF2IRD2, MSANTD1, DISP2, AC009967.3, YWHAQP5, PIGR, ONECUT3, MAS1, IQANK1, ZNF114, FUT2, PCDHGA6, HERC2P5, AP4S1, ELMOD3, LRMDA, SAG, TERB1, ATCAY, AS3MT, PLA2G4D, LASP1NB,
CCDC40, AC110926.4, FAM227A, PRELP, SLC19A4P, TMC7, FARP1, MORN3, ANKS4B, RP11-354K4.1, RP11-44F14.1, SLC14A2, MALL, RP11-307A17.2, RP1-34L19.1, MAGI2, NOS1, SLC25A16, GSDMB, KIAA1210, ADGRG2, CCDC27, GDA, DCBLD1, RP11-809N15.3,
CHDH, HSPA4L, CNDP1, FAM3A, CTD-2521M24.4, PTK6, OTUD7B, TNFRSF9, ZNF714, PROSER3, RGS9, A1BG, AC008132.13, SPATA6L, DAPK2, INGX, NUGGC, TMEM52B, HINFP, NMNAT1, ZFP14, CTD-2245F17.3, PSPN, GEMIN6, C1orf167,
REXO1L1P, KCNMB1, FER1L4, F2RL3, FAM9C, GYG2P1, CMB9-22P13.1, PAK3, ZNF19, LYPD5, RP13-130D24.1, PPP5D1P, SLC51A, DNAH7, CCR4, NPHP1, SIM2, MOCS3, PLXNA3, AGBL4, MANSC1, PYGM, ACOXL, LRTOMT, ZNF674
